dolichyl pyrophosphate Glc1Man9GlcNAc2 alpha-1,3-glucosyltransferase activity
Saccharomyces cerevisiae S288C, Gene Ontology annotations

Catalysis of the addition of the second glucose residue to the lipid-linked oligosaccharide precursor for N-linked glycosylation; the transfer of glucose from dolichyl phosphate glucose (Dol-P-Glc) on to the lipid-linked oligosaccharide Glc(1)Man(9)GlcNAc(2)-PP-Dol.

Identifier: GO:0042283
Synonyms: dolichyl-P-Glc:Glc1Man9GlcNAc2-PP-dolichyl glucosyltransferase activity
Parent terms: is a dolichyl-phosphate-glucose-glycolipid alpha-glucosyltransferase activity
Aspect: molecular function
Evidence codes: IBA biological aspect of ancestor; IEA electronic annotation; IMP mutant phenotype; RCA reviewed computational analysis

Genes annotated directly (1):
- ALG8 (dolichyl-P-Glc:Glc1Man(9)GlcNAc(2)-PP-dolichol alpha-1,3-glucosyltransferase): enables, IMP PMID:3536907; IEA; IBA; RCA (part of dolichol-linked oligosaccharide biosynthetic process; occurs in cytosol; has input alpha-D-Glcp-(1->3)-alpha-D-Manp-(1->2)-alpha-D-Manp-(1->2)-alpha-D-Manp-(1->3)-[alpha-D-Manp-(1->2)-alpha-D-Manp-(1->3)-[alpha-D-Manp-(1->2)-alpha-D-Manp-(1->6)]-alpha-D-Manp-(1->6)]-beta-D-Manp-(1->4)-beta-D-GlcpNAc-(1->4)-alpha-D-GlcpNAc; has input dolichyl beta-D-glucosyl phosphate(1-); has output alpha-D-Glcp-(1->3)-alpha-D-Glcp-(1->3)-alpha-D-Manp-(1->2)-alpha-D-Manp-(1->2)-alpha-D-Manp-(1->3)-[alpha-D-Manp-(1->2)-alpha-D-Manp-(1->3)-[alpha-D-Manp-(1->2)-alpha-D-Manp-(1->6)]-alpha-D-Manp-(1->6)]-beta-D-Manp-(1->4)-beta-D-GlcpNAc-(1->4)-alpha-D-GlcpNAc)
